Organism: Homo sapiens
Source: ChEA3 tissue library, fibroblast
Content: genes co-expressed with the factor in samples of this tissue

Co-expressed genes (300):
TRAK2, ZEB1, CTLA4, OR11H6, FOXB2, IGLV4-69, OR2L6P, RP1-37N7.5, GCG, ARL2BPP3, RP4-560B9.5, RP11-1H8.6, INS, OR52E1, RP11-498M14.1, IMPDH1P4, MTCO1P35, IGKV1D-43, OR2A4, CROCC2, ATP5F1AP7, XPO6P1, SERTM1, AC009263.2, GKN2,
FOLH1B, AC127070.1, TAC3, ZNF106, AC002310.10, IGLC1, SLC34A3, CAPN8, DASS-23B5.1, RP5-837J1.1, RPS10P3, RP11-632C17__A.1, ELOBP1, REXO1L6P, AC115617.2, CD300E, RPL23AP46, EYA4, SLC18A3, BCL7A, MUC5AC, NCOR1P1, FOLH1, RP11-120J4.1, RPL7P17,
ACTG1P19, IGHV3-33, FRMPD4, MFAP4, CH17-39B16.5, PROX1, RP11-298C3.2, PGA5, C10orf53, MCC, NSFP1, SCN7A, RP11-17M15.2, SKOR2, RPL34P27, GABRB2, KCTD12, MGAT4A, EFCAB3, ATM, AC108039.1, ADAMTS20, C14orf180, KCNJ6, ZBTB10,
IGFBPL1, TRPS1, LINC02693, MC2R, MTRNR2L5, CYP11A1, CRYBG3, SEMA6D, CTD-2651B20.4, RNY4P13, AC090804.1, FAM53B, PLSCR5, AKAP17A, SLFN11, IGHM, DEFB124, C1QTNF7, MUC15, ACTBP9, LRRC77P, SMAD5, AC010677.5, AC005251.3, RPL29P11,
EEF1B2P6, RORA, ARHGAP28, LRRC63, NTRK1, PRKG1, CHRAC1, NEUROG2, RP11-438J1.1, ZC3H12C, SH3PXD2A, RP11-777B9.5, SIAH1, RFTN2, ATP2B3, PNRC1, RP11-113A11.1, BNIP3L, TCHH, TNR, RP11-1109M24.14, SFTPA2, CPEB4, TCP11L2, MTURN,
NNAT, ARHGAP9, ADAM5, SNCAIP, NBPF20, TIMCCP1, EBF1, ITGA9, PRICKLE2, ABCC9, REM1, LRRC37A4P, NAMPT, ZC3H11A, AL021546.6, TET2, CAMSAP1, LATS1, AC129492.1, TTYH2, CDK14, NR4A2, ASH1L, KDM7A, LST1,
SP8, RPSAP46, TANC1, DISP3, SUSD6, TSHZ3, C22orf46P, INTS6L, RPL5P9, ARHGAP26, EVI5, RPL7P32, SLC44A3, SCN4A, ZDHHC8BP, DNAJC12, HSPA12A, TRIM6, RP11-345J4.3, CRCP, ZBED6, TTC3, RPSAP12, IKZF5, MYCL,
SLITRK3, GLCE, HECW2, JMY, ARHGAP20, RPL4P5, WDR44, AFF4, WWTR1, TREM1, SHOC2, SIX4, BTG1, ZDBF2, CTD-3138B18.4, DDR2, PIK3R3, PRDM2, DEF6, GTF2IRD2B, JAZF1, BMP8B, CXCL2, SOX5, GKAP1,
TAC4, RP4-791C19.1, GAREM1, LRRC10B, TGFBR1, IL18R1, CHRNA7, RP11-74C1.2, ZEB2, HES6, MEDAG, NBPF19, ARHGEF6, SLC2A13, HCK, PAPPA, GADD45G, NBPF14, RELL1, SOBP, ZBTB18, SLC12A2, CRACDL, MTRNR2L6, SESN3,
JAK1, IGHE, REEP3, ERN1, BMP2, PSD3, KALRN, VCAN, PELI2, TCAF1, AKAP12, GPD1L, IL6, UTP25, CHAT, RP1-130L23.1, LRCH2, FCGBP, RSBN1L, ELK4, SETX, TBC1D3F, NCOA7, OXR1, CMYA5,
PRICKLE1, LSAMP, ARHGAP15, CSTF2T, SYT7, FAM91A1, ARHGEF3, FAM222A, LHFPL2, ANKS1A, SMC5, KLF9, MYO16, GOLGB1, INSRR, GOLM2, SRRM4, ARHGAP42, STYXL2, AP000769.1, HSD17B1, EBF3, MIB1, TSNAX, IGLC3,
ZNF462, TGFB3, SEMA3C, TRIM13, DOK6, FILIP1L, KMT2C, CDR1, QTMAN, KCNA3, BNC2, DUOX2, GAB1, SPMAP2, RAPH1, PLEKHA4, IL24, GUCY1A2, XYLB, LDLRAD3, BACH1, APPBP2, POU3F3, SLC44A3-AS1, CDCP1

Transcription factor: CREB5 (cAMP responsive element binding protein 5)
